retinitis pigmentosa 57
Homo sapiens, Alliance of Genome Resources disease annotations

A retinitis pigmentosa that has material basis in mutation in the PDE6G gene on chromosome 17q25.3.

Identifier: DOID:0110407
Synonyms: PDE6G-RELATED DISORDERS; PDE6G retinitis pigmentosa; RP57
Parent terms: is a autosomal recessive disease; is a retinitis pigmentosa
Evidence codes: IAGP association of genotype and phenotype

Associated genes (1):
- PDE6G (phosphodiesterase 6G): implicated, IAGP
